Organism: Rattus norvegicus
Source: TISSUES (Jensen lab), knowledge channel; confidence from 1 to 5
Aspect: BrendaTissueOBO

Genes annotated directly (2):
- Erp29 (endoplasmic reticulum protein 29): confidence 4, UniProtKB-RC
- Gdf11 (growth differentiation factor 11): confidence 4, UniProtKB-RC

Term: dental pulp
The soft sensitive tissue that fills the central cavity of a tooth.
Identifier: BTO:0000339
Parent terms: part of tooth
